Organism: Xenopus tropicalis
Source: Alliance of Genome Resources disease annotations
Evidence codes: IEA electronic annotation

Associated genes (1):
- ift43 (intraflagellar transport 43): implicated via orthology, IEA based on IFT43 (Hsa)

Disease: cranioectodermal dysplasia 3
A cranioectodermal dysplasia that has material basis in homozygous mutation in the IFT43 gene on chromosome 14q24.
Identifier: DOID:0080805
Synonyms: CED3
Parent terms: is a cranioectodermal dysplasia
